Organism: Saccharomyces cerevisiae S288C
Source: Gene Ontology annotations
Aspect: cellular component
Evidence codes: IBA biological aspect of ancestor

Genes annotated directly: part of, IBA (5):
LOT5, SMX3, SMD2, SME1, SMD1

GO term: pICln-Sm protein complex
A protein complex that contains pICln (CLNS1A) and several Sm proteins, including SmD1, SmD2, SmE, SmF, and SmG.
Identifier: GO:0034715
Synonyms: 6S pICln complex
Parent terms: is a Sm-like protein family complex; part of cytoplasm
